Organism: Escherichia coli K-12
Source: Gene Ontology annotations
Aspect: molecular function
Evidence codes: IBA biological aspect of ancestor; IDA direct assay; IEA electronic annotation

Genes annotated directly (1):
- tyrA: enables, IDA PMID:7044424; IEA; IBA

GO term: prephenate dehydrogenase (NAD+) activity
Catalysis of the reaction: NAD+ + prephenate = (4-hydroxyphenyl)pyruvate + CO2 + NADH.
Identifier: GO:0008977
Parent terms: is a oxidoreductase activity, acting on the CH-CH group of donors, NAD or NADP as acceptor
